UDP biosynthetic process
Escherichia coli K-12, Gene Ontology annotations

The chemical reactions and pathways resulting in the formation of UDP, uridine (5'-)diphosphate.

Identifier: GO:0006225
Synonyms: UDP anabolism; UDP biosynthesis; UDP formation; UDP synthesis
Parent terms: is a pyrimidine ribonucleoside diphosphate biosynthetic process; is a pyrimidine ribonucleotide biosynthetic process; is a UDP metabolic process
Aspect: biological process
Evidence codes: IBA biological aspect of ancestor

Genes annotated directly (1):
- pyrH (UMP kinase): involved in, IBA
